# Positive Regulation of Protein Binding (GO:0032092)

Organism: Homo sapiens
Source: Enrichr library GO Biological Process 2026
Set type: genes annotated to a Gene Ontology biological process
Resource: http://www.geneontology.org/

Genes (9):
- GSK3B (glycogen synthase kinase 3 beta)
- USP9X (ubiquitin specific peptidase 9 X-linked)
- TRIM21 (tripartite motif containing 21)
- AKTIP (AKT interacting protein)
- IDE (insulin degrading enzyme)
- RAPGEF2 (Rap guanine nucleotide exchange factor 2)
- BMP4 (bone morphogenetic protein 4)
- DTX3L (deltex E3 ubiquitin ligase 3L)
- NVL (nuclear VCP like)
